GO0005104 fibroblast growth factor receptor binding
Rattus norvegicus, miEAA, miRWalk GO mature

microRNAs (8):
- rno-miR-214-3p
- rno-miR-290
- rno-miR-99a-5p
- rno-miR-494-3p
- rno-miR-320-3p
- rno-miR-331-3p
- rno-miR-9a-5p
- rno-miR-322-5p
